Organism: Homo sapiens
Source: Enrichr library DisGeNET
Set type: genes associated with a disease
Resource: https://www.disgenet.org

Genes (348):
NCOA2, DRD1, CDKN1A, EDIL3, CCNC, CYP19A1, CDK2, TICAM2, PSMB9, WNT5B, MSMB, GAS6, CYP4F3, PGR, GNRHR, CTNNB1, DNMT1, SALL1, COL4A6, TAC3, MED13, PBX3, RXRA, TMED7, ARNT,
ASIP, WNT7A, ENG, APEX1, EDNRB, AR, CCND1, TGFB3, OXTR, FBRS, MIR29B2, COL4A2, GLB1, PRLHR, VCAN, IKBKB, LIF, CASP3, MIRLET7C, GLI1, CYP2B6, INSR, TSC1, TACR3, PLAG1,
MKI67, CD24, COL4A5, NCOA1, GPER1, MSTN, CXCR1, EIF2AK2, EPO, SRC, PCP4, PDC, KRAS, CD34, SST, MCL1, LTBP2, FAS, NFAT5, BET1, PPARG, CDK19, HOXA10, KANSL1, HSD17B7,
CYP17A1, TKTL1, PPIG, MMP8, FNDC3A, FOS, LXN, HTC2, ATF7IP, BCL2, MMP3, RBP1, ADGRV1, POTEF, VEGFA, TP53, PGR-AS1, MTOR, TRIM27, SDS, PAEP, AKT1, XRCC1, BCL6, VPS51,
RFTN1, NCOR2, PIK3CA, IL18, KIT, MUC16, CR2, TMPRSS13, IGF1, ATN1, SPINT2, IFI27, WASF3, ANO1, CHST3, DCTN6, PTK2B, AGTR2, SLC5A3, SMAD4, NES, SFRP4, BMP2, MEN1, PRLR,
SHH, TIMP2, NBR1, PTGS2, S100A1, CEBPB, TGFB1, DAP, PRL, PRKCB, EZH2, LTBP1, GSTM1, ATF4, HPV18I2, BMPR1A, S100A11, FOXO3, PIK3CD, CCN2, SGCG, ESR2, BAX, AKR1B1, MMP1,
ANXA5, POLE, NR2F2, SPHK1, MSLN, MIR21, SHBG, HOXA11, MIR200C, MIB1, PTCH1, PIK3CG, DRD2, PDGFRA, GNRH1, SMAD7, CD6, INHBA, KAT6B, HK2, PLAAT4, PTHLH, SDHB, HSD17B2, COMT,
PPP1R15A, RGS7, TERT, CYP1A1, ATF3, EWSR1, SERPINH1, DHCR7, CXCL14, NTS, ALDH1A1, CXCL8, MED12, TBATA, FERMT2, PPARA, TNRC6B, IGF2, IGF1R, ANGPT2, TMED7-TICAM2, SERPINE1, PTEN, EBP, MMP2,
IGFBP7, IL4, SARDH, NCOR1, GHR, SLC7A8, CSMD1, IGFBP2, CCN5, BET1L, EGF, NOTCH2, IL1B, EDN1, CDK8, MIR29C, MIR29B1, DNMT3A, HMGA2, ECM1, CAV1, TGFBR1, LMLN, MMRN1, FGR,
TNF, TMEM132A, CCN1, DDIT3, CRABP2, ESR1, CCNG1, EDNRA, CD38, IL2, IGFBP1, SMAD3, RXFP1, SMAD2, ATR, EPHB2, FERMT3, ITGB1, ITGA2, PDGFA, MAPK1, PDCD4, SMARCB1, TXN, ZNF185,
ZEB1, REST, NR4A3, GH1, NELFE, ACP1, CUX1, PCNA, S100B, SPTB, HSPA5, ADAM12, DPT, PDGFC, EFEMP1, FST, PTTG1, XRCC4, MIR93, TBPL2, KAT6A, H19, GNRH2, FBN1, SDHD,
ACTB, CD44, WNT16, KLF11, CTSL, NTSR1, BAK1, BCR, PR@, FGF2, SERPINF2, MDM2, MMP9, RIMS2, SFRP1, IL1RN, COL1A1, FN1, SLC3A2, AHR, EIF3K, FZD2, GJA1, FH, NFKB1,
SPINT1, ZNRD2, OGG1, VDR, FBXO8, OSCP1, TFAP2C, DEPDC5, RXFP2, NAALADL1, EGFR, CDKN2A, HPGDS, GNRHR2, TIMM8A, MT-CO2, ORC5, BSG, DES, RAD51B, TET1, CRIPTO, COX6C, MST1, EGR1,
FOXO1, LEP, SGSM3, CSF2, PIK3CB, ZKSCAN7, CDC73, PAPPA, PLD5, AD5, TSC2, FASN, GRB2, NR3C1, CCL2, PSMD9, HRAS, TET3, EGR2, F3, SP1, IGFBP3, CYP1B1

Gene set: Uterine Fibroids
